Organism: Homo sapiens
Source: Harmonizome dataset DisGeNET Gene-Disease Associations
Set type: disease
Association: gene-disease associations curated from genetic association studies
Measurement: genetic association by data aggregation from genome-wide association and other genetic association studies

Genes (276):
ACE, ACE2, ACKR2, ACR, ACTN4, ADIPOQ, AGT, AGTR1, AIF1, AIM2, AIMP1, ALB, ALG1, ALMS1, ALOX15, ANGPT1, ANXA2, ATN1, AXL, B2M, BAP1, BCL2, BGN, BRAF, BTG3,
BTK, C1QA, C1R, C3, CAMK4, CASP1, CASP10, CASP3, CASP8, CAST, CAV1, CCL2, CCL3, CCL5, CCN2, CCN3, CCND2, CCR1, CCR2, CCR5, CD151, CD1C, CD274, CD28, CD34,
CD40, CD40LG, CD44, CD46, CD86, CDKN2A, CFH, CIC, CLDN2, COL4A2, COL4A3, COL4A4, COL4A5, CR1, CRP, CRYGD, CST3, CTLA4, CXCL10, CXCL12, CXCL13, CXCL8, CXCR2, CXCR3, CYP2J2,
DDX39A, DDX39B, DNASE1, DNASE1L3, EDN1, EGFR, ELANE, EMB, ENO1, ERN1, ERVW-1, ESR1, ETS1, FAS, FCAR, FCGR2A, FCGR2B, FCGR3A, FCGR3B, FCN2, FGF2, FGF23, FLI1, FLII, FN1,
FOXP3, GABPA, GAPDH, GAS6, GATA3, GORASP1, GPBAR1, GREM1, GSTT1, HAMP, HAVCR1, HLA-A, HLA-B, HLA-DQA1, HLA-DQB1, HLA-DRB1, HMGB1, HSP90AA1, HSPE1, HVCN1, ICAM1, IFNA1, IFNA13, IGBP1, IKBKB,
IKBKG, IKZF1, IL10, IL10RA, IL11, IL17A, IL17F, IL17RD, IL18, IL18BP, IL1A, IL1B, IL1RN, IL2, IL21, IL22, IL23A, IL24, IL4, IL5, IL6, IL7R, IRAK1, IRF8, ITGA4,
ITGAL, ITGAM, ITGB2, KDR, KLK4, LCN2, LEPR, LGALS1, LGALS3, LGALS9, LRRK2, LST1, LTA, MAP3K5, MAPK3, MBL2, MET, MMP3, MMP8, MPO, MT-CO1, MT-CO2, MT1A, MT1B, MT1E,
MT1F, MT1G, MT1H, MT1M, MT1X, MT2A, MTNR1A, MYD88, MYH9, NEIL3, NEU1, NFE2L2, NFKB1, NLRP1, NLRP3, NLRP6, NOS2, NOS3, NPHS2, OGG1, OTUB1, PADI4, PAX2, PDCD1, PDGFB,
PF4, PLA2G1B, PLAU, PLB1, PLG, PODXL, PPARGC1A, PROCR, PTEN, PTGDR2, PTGER2, PTGS1, PTGS2, PTK2, PTK2B, PTPN22, PTPRC, PTPRO, PTX3, RAPGEF5, RASGRP3, RBM45, RELA, SCGB1A1, SEMA3A,
SEMA5A, SERPINB7, SERPINE1, SIRT1, SLC15A4, SLC7A9, SMAD6, SMAD7, SNRPA, SNRPD1, SOCS1, SOX9, SPAG11A, SPAG11B, SPP1, ST8SIA4, STAT4, SUMO4, SYT1, TGFB1, TGFBR2, THEMIS2, THRA, THY1, TIMP4,
TLR3, TLR4, TLR5, TLR7, TLR9, TM7SF2, TNF, TNFRSF12A, TNFRSF1B, TNFSF10, TNFSF13B, TNIP1, TRAP1, TREX1, TXNIP, UCHL1, UMOD, VANGL2, VCAM1, VDR, VEGFA, VTCN1, WNK1, XK, YBX1,
YWHAZ

Gene set: Nephritis
Link: https://www.disgenet.org/browser/0/1/0/C0027697
